# KIAA1468

Organism: Homo sapiens
Source: miEAA, NPInter mature

microRNAs (35):
- hsa-miR-124-3p
- hsa-miR-125b-2-3p
- hsa-miR-126-3p
- hsa-miR-1264
- hsa-miR-130b-3p
- hsa-miR-1323
- hsa-miR-138-2-3p
- hsa-miR-155-3p
- hsa-miR-20a-3p
- hsa-miR-217-5p
- hsa-miR-223-3p
- hsa-miR-30d-3p
- hsa-miR-32-3p
- hsa-miR-335-3p
- hsa-miR-33a-3p
- hsa-miR-33b-3p
- hsa-miR-346
- hsa-miR-378a-5p
- hsa-miR-4288
- hsa-miR-433-3p
- hsa-miR-494-3p
- hsa-miR-503-3p
- hsa-miR-506-3p
- hsa-miR-520f-3p
- hsa-miR-544a
- hsa-miR-548n
- hsa-miR-548t-5p
- hsa-miR-548u
- hsa-miR-548x-3p
- hsa-miR-586
- hsa-miR-589-3p
- hsa-miR-613
- hsa-miR-622
- hsa-miR-632
- hsa-miR-760
